Organism: Schizosaccharomyces pombe
Source: Gene Ontology annotations
Aspect: biological process
Evidence codes: IBA biological aspect of ancestor; IDA direct assay

Genes annotated directly (1):
- uve1 (endonuclease Uve1): involved in, IDA PMID:9708997; IBA

Further genes annotated to more specific terms (1):
- rhp16 (ATP-dependent helicase)

GO term: pyrimidine dimer repair
The repair of UV-induced T-T, C-T and C-C dimers.
Identifier: GO:0006290
Parent terms: is a DNA repair
Child terms with annotated genes: pyrimidine dimer repair by nucleotide-excision repair (1)
